Organism: Homo sapiens
Source: DisGeNET, all sources
Class: Congenital Abnormality

Score 0.1 to 0.3 (80):
HSPG2 ACTA1 ATP6V1A ATP6V1E1 CHAT CHRM3 COL3A1 COL13A1 DHODH EYA1 GPC4 FHL1 FLNA GPC3 GUSB ITGA7 KIF22 MYL2 MYO9A PAFAH1B1 PPP2R5D PYCR1 ALDH18A1 RYR1 SCN1A
SIX1 SLC18A3 SLC25A1 SNAP25 SNRPB VAMP1 MAP3K7 TBCD TBX15 THRA TPM2 TPM3 KDM6A WNT7A YWHAE KMT2D MKKS USP9X OFD1 AP3B1 AP4M1 HACD1 LONP1 RECQL4 CUL7
APC2 DEAF1 AP4B1 AP4S1 PUF60 BICD2 OBSL1 AP4E1 KAT6B ATP6V0A2 POLR1A SETD2 GEMIN4 MAP3K20 IARS2 NGLY1 SELENON SLC5A7 PIEZO2 NSD1 PORCN VPS33A CCDC8 ZNF469 MYO18B
UBE3B SYT2 DNAJC21 AGRN SCN1A-AS1

Score below 0.1, mostly text-mined (67):
GDF5, PAPPA2, COL1A1, COL2A1, CX3CR1, IL6, TGFB1, ACTD, HOXB9, TAC1, VDR, ASPN, TENM3, ACR, ACTB, ACAN, ATP2B4, CALCA, CD68, ERCC8, CSH1, CSH2, AKR1C1, DRD4, EDNRB,
F2, F5, FBN1, FOXC1, GH1, HOXC@, HOXD9, HSPA8, HSPA9, IFNA1, IFNA13, IGF1, IGF1R, IGFBP5, MMP2, MMP9, MMP13, MAPK8, ROM1, S100A12, SLC6A3, SPP1, TACR1, TIMP2, VIM,
CCN6, TBX4, SEMA4D, WIF1, DKK1, DICER1, UQCC1, UFSP2, CHDH, BMP2K, AAGAB, PPP1R2C, WDR73, DISP1, SCIN, GSC, COL6A4P1

Disease: Congenital Dysplasia Of The Hip
UMLS: C4551649
